Organism: Homo sapiens
Source: miEAA, miRTarBase mature

microRNAs (2):
hsa-miR-195-5p, hsa-miR-24-3p

microRNA set: CCL4
